Set: CTCF_H54_hg19_1 (part 2 of 3)
Species: Homo sapiens
Database: Harmonizome dataset ENCODE Transcription Factor Binding Site Profiles
Set type: transcription factor binding site profile
Association: gene-transcription factor binding site profile associations by binding of transcription factor near transcription start site of gene in cell line
Measurement: transcription factor DNA-binding by ChIP-seq

Genes, continued:
HCRTR1, HCRTR2, HDAC10, HDAC2, HDAC5, HDAC7, HDAC9, HDDC3, HDGFL3, HDHD5, HDLBP, HEATR3, HEATR5A, HEBP1, HEBP2, HECA, HECTD1, HECTD2, HECW2, HELQ, HELZ2, HEMK2, HEPACAM2, HERC2, HERC2P2,
HERC2P7, HERC5, HERC6, HES1, HES3, HES4, HES5, HES6, HEXIM2, HFM1, HGF, HGFAC, HGSNAT, HHAT, HHIP, HHIPL2, HIBADH, HIBCH, HIC1, HIF1A, HIF1AN, HINT1, HINT2, HINT3, HIP1R,
HIPK1, HIPK2, HIPK3, HIRA, HIVEP2, HLA-L, HLCS, HLX, HM13, HMBOX1, HMCN1, HMG20A, HMGA1, HMGB3P1, HMGCR, HMGCS1, HMGN2, HMGN3, HMGN4, HMGXB3, HMMR, HMOX2, HMSD, HNF1A-AS1, HNRNPA3,
HNRNPDL, HNRNPF, HNRNPH1, HNRNPH3, HNRNPK, HNRNPKP3, HNRNPLL, HNRNPUL1, HOATZ, HOMER1, HOMER3, HOOK2, HOTAIRM1, HOXA1, HOXA10, HOXA10-HOXA9, HOXA4, HOXA5, HOXA7, HOXB5, HOXC10, HOXD13, HPCA, HPCAL1, HPD,
HPGD, HPS3, HPS6, HPVC1, HPX, HRAS, HRH2, HRK, HROB, HS1BP3, HS3ST1, HS3ST2, HS3ST3B1, HSBP1L1, HSCB, HSD11B2, HSD17B1, HSD17B10, HSD17B11, HSD17B12, HSD17B14, HSD17B6, HSD3B7, HSD52, HSDL1,
HSF2, HSP90AA1, HSP90AB1, HSPA13, HSPA4L, HSPA5, HSPB9, HSPH1, HTR1A, HTR1E, HTR3B, HTR5A, HTR6, HTR7, HTR7P1, HTRA4, HTT, HTT-AS, HUNK, HYAL2, HYAL3, HYCC1, HYCC2, HYOU1, IARS1,
IBA57, IBTK, ICA1L, ICAM1, ICE2, ID4, IDE, IDH1, IDS, IDUA, IER2, IER3, IFFO1, IFFO2, IFI27L2, IFI35, IFI6, IFIH1, IFIT1, IFNAR1, IFNAR2, IFNB1, IFNG, IFNL2, IFNL3,
IFNW1, IFRD2, IFT122, IFT140, IFT20, IFT22, IFT25, IFT38, IFT46, IGBP1, IGF1, IGF1R, IGF2, IGF2BP1, IGF2BP2, IGFBP3, IGFBP4, IGFBP5, IGFBP6, IGFLR1, IGSF11, IGSF22, IGSF9, IKBIP, IKBKB,
IKBKE, IKZF2, IKZF3, IL12A, IL12B, IL13, IL17D, IL17RB, IL18, IL19, IL1RAP, IL1RAPL1, IL1RAPL2, IL20, IL22RA1, IL27, IL27RA, IL2RB, IL36B, IL36R, IL40, IL6, IL6R, IL6ST, IL7,
ILDR2, ILF2, ILF3, IMMP2L, IMP3, IMP4, IMPA2, IMPDH2, INAVA, INCENP, INE1, ING1, ING2, ING5, INHA, INHBB, INHBE, INIP, INKA1, INKA2, INO80D, INPP1, INPP4A, INPP4B, INPP5A,
INPP5D, INPP5E, INPP5F, INPP5K, INS, INS-IGF2, INSIG1, INSL6, INSM1, INSM2, INSR, INSRR, INSYN2A, INSYN2B, INTS1, INTS10, INTS14, INTS15, INTS6L, INTS7, INTS8, INTS9, IPO13, IPO7, IPO8,
IPO9, IQCN, IQGAP2, IRAG1-AS1, IRAK1, IRAK1BP1, IRAK2, IRAK4, IREB2, IRF1, IRF2BP2, IRF2BPL, IRF8, IRF9, IRGM, IRGQ, IRS1, IRS2, IRX3, IRX5, IRX6, ISCA2, ISCU, ISG20, ISG20L2,
ISLR2, ISOC1, IST1, ISY1, ISY1-RAB43, ITFG2, ITGA1, ITGA10, ITGA2, ITGA3, ITGA4, ITGA6, ITGA8, ITGA9, ITGB1BP1, ITGB2, ITGB3, ITGB8, ITGBL1, ITLN1, ITLN2, ITM2B, ITM2C, ITPK1, ITPKB,
ITPR2, ITPRID2, ITPRIPL2, IVNS1ABP, IWS1, IZUMO4, JADE1, JADE2, JADE3, JAG1, JAG2, JAK2, JAKMIP2, JAM2, JAML, JARID2, JKAMP, JMJD1C, JMJD6, JMJD8, JMY, JPH1, JRK, JUN, JUP,
KANK1, KANK2, KAT2B, KAT5, KAT6B, KATNB1, KATNBL1, KAZALD1, KBTBD2, KBTBD3, KCNA1, KCNA2, KCNA7, KCNAB2, KCNB1, KCNC1, KCNC3, KCND1, KCND2, KCNE1, KCNF1, KCNG3, KCNG4, KCNH1, KCNH4,
KCNH8, KCNIP2, KCNJ11, KCNJ12, KCNJ18, KCNJ2, KCNJ3, KCNJ5-AS1, KCNJ6, KCNJ8, KCNK12, KCNK13, KCNK15, KCNK9, KCNN4, KCNQ1DN, KCNQ1OT1, KCNQ3, KCNQ5, KCNS3, KCNT1, KCNT2, KCTD11, KCTD12, KCTD15,
KCTD17, KCTD18, KCTD19, KCTD20, KCTD3, KCTD6, KCTD8, KDELR1, KDELR3, KDM1A, KDM1B, KDM2A, KDM3B, KDM5A, KDM5C, KDM6A, KDM6B, KDM7A, KDR, KEL, KHDC1, KHDRBS3, KHK, KHSRP, KIAA0040,
KIAA0232, KIAA0319, KIAA0319L, KIAA0513, KIAA1143, KIAA1191, KIAA1217, KIAA1328, KIAA1549, KIAA1549L, KIAA1671, KIF13A, KIF15, KIF18B, KIF1B, KIF20A, KIF20B, KIF21A, KIF22, KIF26A, KIF26B, KIF27, KIF2B, KIF5A, KIF5B,
KIFAP3, KIFBP, KIFC2, KIFC3, KIR2DL1, KIRREL1, KIRREL3-AS3, KISS1R, KIT, KITLG, KIZ, KL, KLC2, KLC3, KLF1, KLF14, KLF16, KLF4, KLF5, KLF7, KLHDC10, KLHDC2, KLHDC8B, KLHDC9, KLHL12,
KLHL13, KLHL15, KLHL20, KLHL22, KLHL26, KLHL27, KLHL3, KLHL30, KLHL42, KLHL8, KLK10, KLK12, KLKP1, KMO, KMT2D, KMT2E, KMT5B, KMT5C, KPNA3, KPNA6, KPTN, KRABD3, KRI1, KRIT1, KRT10,
KRT15, KRT20, KRT5, KRT82, KRT85, KRT8P41, KRTAP10-1, KRTAP10-4, KRTAP10-5, KRTAP10-7, KRTAP5-10, KRTAP5-5, KRTAP7-1, KRTCAP2, KTN1, KTN1-AS1, KY, L2HGDH, L3HYPDH, LACTB, LACTB2, LAMA2, LAMA3, LAMA5, LAMB1,
LAMB2, LAMC1, LAMC2, LAMC3, LAMTOR1, LAMTOR2, LAMTOR5, LANCL1, LANCL2, LANCL3, LAPTM4A, LARP1B, LARP6, LARP7, LASP1, LATS2, LAYN, LBH, LBX2, LCA5L, LCAT, LCE1F, LCE3A, LCN10, LCN2,
LCN8, LCOR, LCORL, LCTL, LDAF1, LDHC, LDLRAD4, LDLRAP1, LENEP, LENG1, LENG9, LEO1, LEPR, LEPROT, LETM2, LETMD1, LGALS3BP, LGALS9C, LGI1, LGI3, LGI4, LGR6, LHB, LHFPL2, LHFPL6,
LHFPL7, LHX2, LHX4, LIAS, LIAT1, LIF, LIG3, LIG4, LILRA5, LIMCH1, LIMD1, LIMK2, LIMS3-LOC440895, LIN52, LIN54, LIN7A, LIN7B, LIN7C, LINC00102, LINC00115, LINC00160, LINC00207, LINC00226, LINC00229, LINC00235,
LINC00239, LINC00240, LINC00254, LINC00323, LINC00324, LINC00339, LINC00347, LINC00460, LINC00466, LINC00472, LINC00473, LINC00475, LINC00482, LINC00494, LINC00518, LINC00526, LINC00574, LINC00593, LINC00612, LINC00652, LINC01011, LINC01465, LINC01550, LINC01551, LINC01600,
LINC01621, LINC01963, LINC02210, LINC02249, LINC02389, LINC02716, LINC02870, LINC02875, LINC02897, LINC02908, LINC03040, LINC03103, LINGO1, LIPT1, LIX1, LKAAEAR1, LLGL2, LMBR1, LMBR1L, LMBRD1, LMNB1, LMO1, LMOD3, LMTK2, LNPEP,
LOC100093631, LOC100128076, LOC100128164, LOC100128239, LOC100128531, LOC100128993, LOC100129361, LOC100129620, LOC100130093, LOC100130417, LOC100130451, LOC100130950, LOC100130987, LOC100131655, LOC100132111, LOC100132352, LOC100132356, LOC100132891, LOC100133091, LOC100133286, LOC100133461, LOC100190940, LOC100192426, LOC100268168, LOC100270804,
LOC100287042, LOC100287846, LOC100288069, LOC100288181, LOC100289473, LOC100289561, LOC100294362, LOC100499194, LOC100499489, LOC100505478, LOC100505549, LOC100505622, LOC100505658, LOC100505795, LOC100505978, LOC100506023, LOC100506368, LOC100506474, LOC100506746, LOC100507140, LOC100507194, LOC100507373, LOC100507501, LOC100507577, LOC100507600,
LOC100630918, LOC100630923, LOC100652770, LOC113230, LOC145783, LOC148413, LOC150776, LOC150935, LOC153684, LOC154761, LOC253044, LOC256880, LOC283194, LOC283299, LOC283335, LOC283731, LOC284009, LOC284080, LOC284294, LOC284395, LOC284632, LOC284837, LOC284950, LOC285626, LOC285740,
LOC285847, LOC286190, LOC286238, LOC339529, LOC339568, LOC339593, LOC344967, LOC388242, LOC389247, LOC389765, LOC391322, LOC400927, LOC400940, LOC401463, LOC439994, LOC440028, LOC440117, LOC440600, LOC440700, LOC613038, LOC63930, LOC642236, LOC642361, LOC642852, LOC643339,
LOC643542, LOC643923, LOC644145, LOC644838, LOC645513, LOC646762, LOC646903, LOC646938, LOC648691, LOC648987, LOC653486, LOC727710, LOC727896, LOC728084, LOC728743, LOC728752, LOC729609, LOC729970, LOC730101, LOC730102, LOC730668, LOC81691, LOC91450, LOC93432, LOC93622,
LOH12CR2, LONP1, LONRF1, LONRF2, LOX, LOXHD1, LOXL1, LPA, LPAR1, LPCAT3, LPCAT4, LPGAT1, LPIN1, LPIN3, LPXN, LRATD1, LRATD2, LRCH1, LRFN2, LRIF1, LRIG1, LRIG2, LRP1, LRP10, LRP11,
LRP4, LRP5L, LRRC1, LRRC15, LRRC20, LRRC3, LRRC34, LRRC36, LRRC37A3, LRRC38, LRRC3C, LRRC4, LRRC41, LRRC42, LRRC46, LRRC49, LRRC4C, LRRC58, LRRC59, LRRC71, LRRC8B, LRRC8C, LRRC8C-DT, LRRFIP1, LRRFIP2,
LRRK1, LRRN3, LRRTM1, LRRTM3, LRRTM4, LRWD1, LSG1, LSM11, LSM4, LSMEM1, LSR, LSS, LTB4R2, LTBP1, LTBP2, LTBP4, LUC7L2, LURAP1L, LUZP2, LXN, LYL1, LYN, LYPD1, LYPD6, LYPD6B,
LYPLAL1, LYRM9, LYSMD3, LYST, LZIC, LZTR1, LZTS2, M6PR, MAB21L1, MACF1, MACIR, MACROD1, MACROH2A2, MAD2L1, MADCAM1, MADD, MAF, MAFA, MAFB, MAFF, MAFG, MAFG-AS1, MAGEA8, MAGEB2, MAGEB6,
MAGED1, MAGEH1, MAGEL2, MAGI1, MAGI3, MAGIX, MAGT1, MAIP1, MALL, MAMDC4, MAML2, MAMLD1, MAN1A1, MAN1C1, MAN2A1, MAN2A2, MAN2C1, MANSC1, MAOA, MAP1LC3B, MAP1LC3C, MAP2, MAP2K1, MAP2K7, MAP3K1,
MAP3K10, MAP3K12, MAP3K13, MAP3K15, MAP3K20, MAP3K3, MAP3K4, MAP3K5, MAP3K6, MAP4K2, MAP4K4, MAP4K5, MAP6, MAP6D1, MAP7, MAPK1, MAPK11, MAPK14, MAPK1IP1L, MAPK3, MAPK8IP3, MAPK9, MAPKAPK3, MAPKBP1, MAPT,
MARCHF1, MARCHF2, MARCHF3, MARCHF5, MARCHF7, MARCHF8, MARCHF9, MARCKS, MARCKSL1, MARF1, MARK1, MARK2, MARS1, MARVELD1, MAST1, MAST4, MASTL, MAT1A, MAT2A, MAT2B, MATCAP1, MATK, MATN1, MATN2, MATN4,
MAX, MAZ, MB, MB21D2, MBD2, MBD4, MBD5, MBLAC2, MBNL1, MBOAT1, MBOAT7, MBTPS2, MC1R, MC3R, MC5R, MCAM, MCF2L, MCF2L-AS1, MCFD2, MCIDAS, MCM10, MCM3, MCM3AP, MCM3AP-AS1, MCTP1,
MCUR1, MDGA1, MDM2, MDP1, MEAF6, MEAK7, MECOM, MECR, MED11, MED12L, MED13, MED13L, MED14, MED17, MED20, MED23, MED4, MEF2D, MEGF10, MEGF11, MEGF6, MEGF8, MELTF, MELTF-AS1, MEOX2,
MERTK, MESP1, MESP2, MEST, MESTIT1, MET, METAP1, METRN, METTL17, METTL21A, METTL23, METTL25, METTL25B, METTL2A, METTL2B, METTL4, METTL5, METTL8, MEX3B, MEX3C, MFAP3L, MFF, MFGE8, MFHAS1, MFSD12,
MFSD8, MGA, MGARP, MGAT2, MGAT4A, MGAT5B, MGC12916, MGC16025, MGC16275, MGC72080, MGLL, MGRN1, MGST3, MICAL1, MICAL2, MICAL3, MICALL1, MICU3, MID1IP1, MID2, MIDN, MIEN1, MIER1, MIER3, MIF,
MIF4GD, MIMS1, MINAR1, MINDY1, MINDY2, MINDY3, MINK1, MINPP1, MIOX, MIPEP, MIR1-1HG, MIR100HG, MIR101-1, MIR1180, MIR1181, MIR1224, MIR1226, MIR1228, MIR1237, MIR1238, MIR124-3, MIR1243, MIR1245A, MIR1245B, MIR1252,
MIR125B1, MIR126, MIR1260B, MIR1281, MIR129-1, MIR1293, MIR1306, MIR130A, MIR1322, MIR134, MIR138-1, MIR141, MIR142, MIR143, MIR145, MIR148B, MIR152, MIR153-1, MIR155HG, MIR17, MIR17HG, MIR184, MIR18A, MIR1908, MIR191,
MIR1915, MIR1915HG, MIR193A, MIR197, MIR19A, MIR200C, MIR202, MIR20A, MIR210, MIR22, MIR2277, MIR24-1, MIR26A1, MIR2861, MIR29A, MIR3074, MIR3124, MIR3128, MIR3130-1, MIR3130-2, MIR3131, MIR3153, MIR3158-1, MIR3158-2, MIR3185,
MIR3189, MIR3194, MIR3196, MIR3197, MIR3199-1, MIR3199-2, MIR320B1, MIR323B, MIR330, MIR33B, MIR34B, MIR34C, MIR3529, MIR3609, MIR3613, MIR3614, MIR3615, MIR3618, MIR3648-1, MIR3651, MIR3654, MIR3659, MIR365A, MIR3663, MIR3678,
MIR3684, MIR3687-1, MIR375, MIR378D2, MIR382, MIR3907, MIR3913-1, MIR3913-2, MIR3925, MIR3939, MIR3940, MIR3960, MIR425, MIR4253, MIR4254, MIR4262, MIR4291, MIR4322, MIR4323, MIR4434, MIR4436A, MIR4439, MIR4443, MIR4467, MIR4472-2,
MIR4485, MIR449A, MIR449B, MIR449C, MIR4500HG, MIR4505, MIR4513, MIR4514, MIR4515, MIR4521, MIR4529, MIR4531, MIR4536-1, MIR4540, MIR4642, MIR4647, MIR4652, MIR4655, MIR4672, MIR4673, MIR4674, MIR4677, MIR4678, MIR4683, MIR4686,
MIR4687, MIR4690, MIR4695, MIR4709, MIR4712, MIR4724, MIR4738, MIR4739, MIR4740, MIR4757, MIR4761, MIR4763, MIR4767, MIR4780, MIR4782, MIR4783, MIR4784, MIR4785, MIR4787, MIR484, MIR485, MIR518C, MIR520C, MIR526A1, MIR548F3,
MIR548Q, MIR548W, MIR567, MIR589, MIR592, MIR601, MIR614, MIR615, MIR618, MIR622, MIR630, MIR638, MIR646HG, MIR663A, MIR668, MIR675, MIR7-2, MIR708, MIR718, MIR759, MIR760, MIR762, MIR769, MIR770, MIR9-1,
MIR9-2HG, MIR92B, MIR937, MIR942, MIR99AHG, MIRLET7A3, MIRLET7B, MIRLET7I, MIS18BP1, MISO1, MITD1, MIX23, MKNK2, MKS1, MKX, MLF2, MLH1, MLKL, MLLT1, MLLT10, MLLT10P1, MLLT11, MMAA, MMGT1, MMP10,
MMP11, MMP14, MMP16, MMP17, MN1, MNAT1, MND1, MOB1B, MOB3A, MOB3B, MOGAT1, MOGS, MON1A, MORC2-AS1, MORC4, MORF4L1, MORF4L2, MORN3, MORN4, MORN5, MOSPD3, MOV10, MOXD1, MPC1, MPLKIP,
MPND, MPP7, MPPED2, MPV17, MPV17L2, MPZL1, MPZL2, MRAS, MREG, MRGPRF, MRGPRG, MRGPRG-AS1, MRGPRX4, MRM1, MROH1, MROH8, MRPL1, MRPL10, MRPL11, MRPL12, MRPL14, MRPL16, MRPL17, MRPL23, MRPL30,
MRPL34, MRPL38, MRPL39, MRPL4, MRPL40, MRPL41, MRPL42, MRPL46, MRPL53, MRPL54, MRPL55, MRPL58, MRPS11, MRPS12, MRPS16, MRPS18C, MRPS2, MRPS27, MRPS28, MRPS30, MRPS33, MRPS34, MRPS5, MRPS6, MS4A15,
MS4A6E, MS4A8, MSANTD3, MSC, MSH3, MSI1, MSL1, MSL3, MSN, MSRA, MSRB3, MST1, MST1P2, MT1DP, MT1E, MT2A, MTCH2, MTDH, MTERF1, MTF1, MTF2, MTFMT, MTFP1, MTFR1, MTG1,
MTHFD1L, MTHFD2, MTHFS, MTMR10, MTMR3, MTMR4, MTMR6, MTMR9, MTNR1A, MTOR, MTRES1, MTREX, MTRF1L, MTRNR2L8, MTX1, MTX2, MUC1, MUCL1, MUCL3, MUS81, MVB12A, MVD, MVP, MXD1, MXI1,
MYBL1, MYC, MYCBP, MYCBP2, MYCBPAP, MYCL, MYCN, MYCNOS, MYEOV, MYG1, MYH10, MYH16, MYH7B, MYL12A, MYL12B, MYL6, MYL9, MYLIP, MYLK-AS1, MYLK4, MYNN, MYO15B, MYO18A, MYO19, MYO1D,
MYO1F, MYO1H, MYO5A, MYO7A, MYOCD, MYOD1, MYOF, MYOG, MYOM3, MYORG, MYRF, MYSM1, MZT2A, MZT2B, N4BP1, N4BP2, N4BP2L2, NAA15, NAA20, NAA38, NAA50, NAA80, NAAA, NABP2, NADK2,
NADSYN1, NAE1, NAGK, NALF1, NALF2, NANOS1, NANOS2, NANP, NANS, NAP1L1, NAPA, NAPB, NAT10, NBEA, NBL1, NBN, NBPF10, NBPF15, NBPF7P, NBR1, NBR2, NCALD, NCAM2, NCBP2, NCBP3,
NCDN, NCEH1, NCK1, NCKAP1, NCKIPSD, NCOA2, NCOA3, NCOA4, NCOA5, NCOR1, NCOR2, NCR2, NDC1, NDC80, NDE1, NDFIP2, NDNF, NDRG1, NDRG3, NDRG4, NDST2, NDST3, NDST4, NDUFA6, NDUFA7,
NDUFA8, NDUFAB1, NDUFAF3, NDUFAF4, NDUFAF6, NDUFB10, NDUFB11, NDUFB3, NDUFB6, NDUFB7, NDUFB9, NDUFC1, NDUFS7, NDUFV1, NECAB2, NECAP2, NECTIN1, NECTIN2, NEDD4, NEDD4L, NEFL, NEGR1, NEK1, NEK5, NEK7,
NEK8, NELFA, NEMF, NEO1, NES, NETO2, NEU1, NEURL1B, NEURL2, NEURL3, NEUROG2, NEXN, NF2, NFASC, NFATC1, NFATC2, NFE2L2, NFIB, NFIC, NFIL3, NFIX, NFKB1, NFKB2, NFKBIA, NFKBIE,
NFKBIL1, NFS1, NFU1, NFYA, NFYB, NGDN, NGF, NGFR, NHEJ1, NHERF1, NHERF2, NHLRC1, NHLRC2, NHS, NHSL1-AS1, NHSL2, NHSL3, NIBAN2, NICOL1, NID1, NIFK, NIP7, NIPAL1, NIPAL3, NIPBL,
NIPSNAP2, NIT1, NKAIN2, NKAIN3, NKAP, NKD1, NKD2, NKIRAS1, NKRF, NKTR, NKX2-1, NLE1, NLGN1, NLGN3, NLRP8, NLRX1, NMB, NME1, NME1-NME2, NME2, NME3, NME9, NMI, NMNAT1, NMRAL1,
NMRK1, NMT2, NMU, NMUR1, NNMT, NOAZFP, NOB1, NOC3L, NOG, NOL11, NOL3, NOL4, NOL4L, NOL7, NOL9, NOM1, NOMO1, NOMO2, NOMO3, NONO, NOP10, NOP14, NOP53, NOPCHAP1, NOS1AP,
NOTCH1, NOTCH2, NOTCH2NLA, NOTUM, NOXA1, NPAS2, NPAS3, NPAT, NPBWR1, NPC1, NPC2, NPDC1, NPFF, NPHP4, NPHS1, NPPA-AS1, NPPB, NPPC, NPR1, NPR2, NPR3, NPRL2, NPTX1, NPTXR, NPY1R,
NPY2R, NPY4R, NQO2, NR1D2, NR1H3, NR2C1, NR2F1, NR2F2, NR4A1, NR4A3, NR5A1, NR6A1, NRARP, NRBF2, NRBP1, NRF1, NRG2, NRGN, NRN1, NRN1L, NRP1, NRTN, NRXN2, NSA2, NSFL1C,
NSG1, NSG2, NSL1, NSMCE4A, NSUN4, NSUN5P1, NSUN5P2, NSUN6, NT5C, NT5C1A, NT5DC1, NT5DC2, NT5E, NTAN1, NTAQ1, NTHL1, NTMT1, NTN4, NTRK2, NTRK3, NTS, NUAK2, NUDCD2, NUDCD3, NUDT15,
NUDT16L1, NUDT17, NUDT18, NUDT19, NUDT22, NUDT3, NUDT4, NUDT4B, NUDT7, NUDT8, NUGGC, NUP153, NUP205, NUP210P1, NUP37, NUP43, NUP50, NUP93, NUS1, NUSAP1, NWD1, NXN, NXPH3, NXT1, NYAP1,
OARD1, OAS2, OAT, OBSL1, OC90, OCA2, OCIAD2, OCRL, ODAD1, ODAD3, ODAD4, ODAPH, ODC1, ODR4, OGFR, OGFRL1, OIP5, OLFML2A, OLFML2B, OLFML3, OLIG2, OMA1, OMP, ONECUT3, OPA1,
OPN3, OPN5, OPTN, OR13H1, OR1E1, OR1E2, OR2A14, OR2A25, OR2A4, OR2A7, OR2C3, OR2L13, OR2T1, OR4N2, OR4S1, OR51B5, OR51E2, OR7E91P, ORAI1, ORAI3, ORC1, ORC2, ORC4, ORC6, OS9,
OSBPL3, OSBPL6, OSBPL7, OSBPL8, OSCP1, OSGEPL1, OSGIN1, OSTC, OSTF1, OTOP2, OTOR, OTUD1, OTUD3, OTUD4, OTULIN, OTULINL, OVCA2, OXCT2, OXGR1, OXLD1, OXR1, OXT, OXTR, P2RX4, P2RX7,
P2RY1, P2RY11, P2RY2, P2RY8, P3H1, P3H2, P3H3, P3H4, P4HA1, P4HTM, PABIR1, PABPC1, PABPC1L, PABPC4, PACS1, PADI2, PADI6, PAFAH1B1, PAFAH1B2, PAFAH2, PAGR1, PAH, PAIP1, PAIP2, PAIP2B,
PAK1, PAK6, PALM2AKAP2, PALM3, PALS2, PAM16, PAN2, PAN3, PAN3-AS1, PANK2, PAPOLA, PAQR4, PAQR8, PARD3, PARG, PARK7, PARL, PARM1, PARP1, PARP10, PARP14, PARP16, PARP3, PARP6, PARPBP,
PARVA, PATZ1, PAWR, PAX2, PAX5, PAX6, PAX6-AS1, PAX9, PAXBP1, PAXIP1, PBLD, PBXIP1, PCBD2, PCBP1, PCBP1-AS1, PCBP2, PCBP3, PCCB, PCDH1, PCDH12, PCDH15, PCDH18, PCDH7, PCDH8, PCDHA1,
PCDHA10, PCDHA11, PCDHA12, PCDHA13, PCDHA2, PCDHA3, PCDHA4, PCDHA5, PCDHA6, PCDHA7, PCDHA8, PCDHA9, PCDHAC1, PCDHB10, PCDHB11, PCDHB13, PCDHB14, PCDHB16, PCDHB17P, PCDHB2, PCDHB3, PCDHB4, PCDHB5, PCDHB7, PCDHB8,
PCDHB9, PCDHGA1, PCDHGA10, PCDHGA11, PCDHGA12, PCDHGA2, PCDHGA3, PCDHGA4, PCDHGA6, PCDHGA9, PCDHGB1, PCDHGB2, PCDHGB3, PCDHGB4, PCDHGB5, PCDHGB6, PCDHGB7, PCDHGB8P, PCDHGC3, PCGEM1, PCGF1, PCGF2, PCGF5, PCID2, PCIF1,
PCK2, PCLAF, PCLO, PCM1, PCNA, PCNP, PCNT, PCNX1, PCOLCE, PCOTH, PCP4, PCSK1, PCSK1N, PCSK5, PCSK7, PCTP, PCYT1A, PCYT2, PDCD1, PDCD11, PDCD4, PDCL3, PDE11A, PDE3A, PDE3B,
PDE4A, PDE5A, PDE7A, PDE7B, PDE8A, PDE9A, PDGFB, PDGFC, PDGFD, PDGFRA, PDGFRB, PDGFRL, PDIA6, PDK2, PDK4, PDLIM1, PDLIM3, PDLIM5, PDLIM7, PDP1, PDRG1, PDS5A, PDS5B, PDSS2, PDZD9,
PEAK1, PEAR1, PEBP4, PEG10, PELI1, PELO, PENK, PER2, PERM1, PES1, PEX1, PEX10, PEX26, PEX5, PEX7, PFDN2, PFDN4, PFKFB4, PFKL, PFKP, PFN2, PGAM1, PGAP3, PGAP4, PGBD2,
PGCKA1, PGLS, PGLYRP2, PGM2L1, PGPEP1, PHACTR4, PHAX, PHC1, PHC3, PHF7, PHKA1, PHKA2, PHKG1, PHLDA1, PHLDA2, PHLDB1, PHLDB3, PHLPP1, PHOSPHO2, PHOSPHO2-KLHL23, PHTF1, PHTF2, PI4K2B, PIAS2, PIBF1,
PIERCE1, PIEZO1, PIGC, PIGF, PIGH, PIGK, PIGL, PIGM, PIGN, PIGO, PIGP, PIGV, PIGW, PIGZ, PIK3AP1, PIK3CA, PIK3IP1, PIK3R1, PIK3R2, PILRA, PIM1, PIM2, PIN1, PINK1, PINX1,
PIP5K1C, PIPOX, PIR, PISD, PITPNA, PITPNB, PITPNC1, PITPNM1, PITPNM3, PIWIL3, PKD1P1, PKHD1, PKIG, PKN1, PKN2, PKN3, PKNOX2, PKP4, PLA2G10, PLA2G4A, PLA2G7, PLAGL1, PLAGL2, PLAUR, PLBD2,
PLCB1, PLCB2, PLCB3, PLCD3, PLCL1, PLCL2, PLD1, PLD5, PLEC, PLEKHA2, PLEKHA3, PLEKHA5, PLEKHA6, PLEKHA8P1, PLEKHB2, PLEKHG1, PLEKHG2, PLEKHG4, PLEKHH3, PLEKHJ1, PLGRKT, PLK1, PLK2, PLK3, PLK4,
PLOD2, PLOD3, PLPP1, PLPP3, PLPP5, PLPP6, PLPPR4, PLPPR5, PLRG1, PLSCR3, PLXDC1, PLXNA2, PLXNA4, PLXNB3, PMPCB, PMS2, PMS2P2, PMS2P5, PMVK, PNISR, PNMT, PNOC, PNPLA3, PNPLA4, PNPLA6,
PNPLA7, PNRC1, PNRC2, POC1A, POC1B, POC1B-GALNT4, PODNL1, POFUT1, POFUT3, POFUT4, POGK, POGLUT1, POGLUT2, POLA1, POLDIP3, POLG2, POLI, POLM, POLQ, POLR1B, POLR1F, POLR1G, POLR2C, POLR2D, POLR2H,
POLR2J, POLR2J2, POLR2J3, POLR2J4, POLR3A, POLR3B, POLR3E, POLR3G, POLR3H, POLR3K, POM121, POM121L2, POMK, POMP, POMT2, PON3, POP7, POPDC1, POPDC1-AS1, POU2AF3, POU2F1, POU2F2, POU2F3, POU3F2, POU4F2,
POU5F2, POU6F1, PPA1, PPA2, PPARD, PPARG, PPARGC1B, PPBPP2, PPDPF, PPFIBP1, PPFIBP2, PPIA, PPIB, PPIF, PPIL4, PPIL6, PPIP5K1, PPL, PPM1D, PPM1F, PPM1G, PPM1H, PPM1J, PPM1K, PPME1,
PPOX, PPP1CA, PPP1CB, PPP1R12A, PPP1R14A, PPP1R21, PPP1R26, PPP1R3A, PPP1R3B, PPP1R3C, PPP1R3D, PPP1R3E, PPP1R42, PPP1R9A, PPP1R9B, PPP2CB, PPP2R2A, PPP2R5A, PPP2R5E, PPP3CA, PPP3CA-DT, PPP3CC, PPP3R1, PPP3R2, PPP4R2,
PPP4R3B, PPP5C, PPP6C, PPP6R2, PPRC1, PPY, PRAC2, PRADC1, PRAME, PRCP, PRDM1, PRDM10, PRDM10-DT, PRDM16, PRDM4, PRDM5, PRDM6, PRDM8, PRDM9, PRDX1, PRDX4, PRDX5, PRDX6, PREB, PRECSIT
